# LRP5

Organism: Homo sapiens
Source: miEAA, miRTarBase mature

microRNAs (3):
hsa-miR-23a-3p, hsa-miR-335-5p, hsa-miR-375-3p
